# obsolete pyruvate dehydrogenase activity

Organism: Danio rerio
Source: ZFIN single-gene phenotypes, by affected structure or process
Aspect: molecular function

OBSOLETE. Catalysis of the oxidative decarboxylation of pyruvate.

Genes whose perturbation gives this phenotype (1):
- dldh (dihydrolipoamide dehydrogenase): (decreased occurrence) dldh<cri3/cri3> (AB) ZDB-PUB-240821-5

Identifier: GO:0004738
